# lethal arthrogryposis-anterior horn cell disease syndrome

Organism: Homo sapiens
Source: GenCC gene-disease validity submissions

Genes (1):
- GLE1 (GLE1 RNA export mediator): supportive (autosomal recessive, Orphanet) PMID:18204449; definitive (autosomal recessive, G2P) PMID:18204449

Identifier: MONDO:0012750
